Phenotype: Convergence-retraction nystagmus
Species: Homo sapiens
Database: Human Phenotype Ontology gene annotations
Description: Convergence-retraction nystagmus is an irregular, jerky nystagmus in which both eyeballs rhythmically converge and retract into the orbit, particularly on attempting an upward gaze.
Identifier: HP:0025711
Synonyms: Convergence retraction nystagmus
Parent terms: is a Nystagmus

Genes with this phenotype in their diseases (1):
- ADD3 (adducin 3): cerebral palsy, spastic quadriplegic, 3 (OMIM:617008, 1/4)
